Etf1
Mus musculus, miEAA, NPInter mature

microRNAs (9):
mmu-miR-330-3p mmu-miR-1936 mmu-miR-207 mmu-miR-7a-1-3p mmu-miR-7b-5p mmu-miR-872-3p mmu-miR-450b-3p mmu-miR-21a-3p mmu-miR-6240
